Transcription factor: ABF4 (ABRE binding factor 4) (part 2 of 2)
Species: Arabidopsis thaliana
Database: UniBind robust binding sites
Method: ChIP-seq peaks with a well-placed motif match, within 1000 bases of a transcription start site

Genes with a site, most supported first, continued:
AT5G16120, AT5G16200, AT5G16210, AT5G16360, CAC1, PFA-DSP5, AT5G16500, TIC40, RAD4, DHAR3, TOZ, ITPK1, AT5G16810, HSF3, AT5G16990, AT5G17165, AT5G17180, AT5G17190, AT5G17360, AT5G17460, RGL3, AT5G17500, AT5G17760, AT5G02775, AT5G02785,
AT5G18190, AT5G18200, AT5G18320, AT5G18340, AT5G18450, AT5G18460, AT5G18470, BMY3, AGP25, AT5G18910, AT5G18920, IPT5, AT5G19110, AT5G19120, STT3A, AT5G19930, AT5G19940, NUDX19, AT5G20100, AT5G20190, DIN10, Phox3, AT5G20700, AT5G20740, AT5G20885,
AT5G20890, JAZ12, AT5G21100, YLMG2, PAA2, AT5G21940, AT5G21960, TPR7, RHF2A, AT5G22070, NAC089, AT5G03465, AT5G22608, AT5G22730, AT5G22820, MGT10, AAE17, AT5G23170, STE14A, AT5G23330, AT5G23460, AT5G23470, AT5G03635, AT5G23680, AT5G23690,
AT5G23850, AT5G23890, AT5G24000, SLAH3, AT5G24130, AT5G24215, MEB2, SS1, AT5G24355, IRE1-1, AT5G03755, BGLU31, TIP, AT5G03785, AT5G24710, AT5G24735, AT5G24810, AT5G24820, CRY3, AT5G24970, AT5G24980, AT5G25100, AT5G03915, CYP71B11, AT5G03945,
AT5G25240, AT5G25280, AT5G04015, AT5G25510, AT5G25520, AT5G25990, AT5G25995, AT5G26200, AL4, AT5G04205, AT5G04215, IREG3, SYP41, AT5G26990, CNI1, ALY1, HTA7, AT5G04435, AT5G27730, TOPP8, AT5G27920, AT5G28262, AT5G04785, AT5G28620, PHL1,
OS9, AT5G35460, HCF109, scpl1, AT5G37010, RVE2, AT5G05455, AT5G37490, AT5G37790, AT5G38200, AT5G38210, RBCS3B, GRF3, PMAT1, AT5G39090, AT5G39530, AT5G39535, AT5G39560, AT5G39570, DAU2, CDF2, SWEET8, AT5G40340, EMB3012, AT5G40645,
SDH2-2, AT5G40660, AT5G40670, AUG6, SYN2, AT5G40855, AT5G40860, AT5G06085, AT5G41050, AT5G41060, GDPD2, AT5G41100, AT5G41170, AT5G41460, BTI3, AT5G41780, AT5G41800, AT5G42050, AT5G42290, AT5G42440, CYP71A16, AT5G42740, DFR, IPK1, U2AF35B,
AT5G42825, COR27, TRX3, UBC18, RD21B, AT5G43100, AT5G43400, AT5G43401, TZP, PnsB5, AT5G43770, APS4, ARD4, AT5G43870, AT5G44040, AT5G44050, AT5G44060, AT5G44063, ABCI21, GALS2, CHR4, AT5G44860, NPR3, MIR168b, AT5G45310,
AT5G45630, AT5G45690, AT5G45700, AT5G45740, AT5G45745, RABA1c, AT5G45790, CIPK20, AT5G45840, AT5G46040, U6.29, WRKY8, SSP4, ABCB7, MYC3, AT5G46870, HB-7, AT5G46910, LON2, LIL3:2, BI1, AT5G47180, AT5G47190, RAB1A, AT5G47210,
ERF2, AT5G06995, AT5G07005, AT5G47380, AT5G47400, AT5G47420, RABA5a, AT5G47550, AT5G47610, AT5G07015, NF-YB2, PFK2, AT5G48200, AT5G07095, AT5G48412, AT5G48480, AT5G48540, AT5G48610, AT5G48655, PRMT4A, AT5G49100, AT5G49110, AT5G49120, AT5G49140, GEX2,
AT5G49152, AT5G49280, AT5G49440, AT5G49525, AT5G49540, BLOS2, U4.3p, U1.13p, AT5G49560, AT5G49690, AT5G49700, AT5G50230, PIMT2, AT5G50360, AT5G50361, HVA22E, AT5G07705, AT5G50860, CLPC1, CRL, ERD1, AT5G51110, PABN1, OLEO3, AT5G51260,
SWI1, AT5G51340, ATTPPA, PBS2, AT5G07785, AT5G51740, PGM, AGL71, AT5G51880, CBF4, AT5G07855, BAG1, MIR4245, AT5G52070, I-2, GB1, SHOC1, LTI65, AT5G52410, AT5G52420, AT5G52430, SCL8, AT5G52550, USP, BETA-OHASE 2,
AT5G52580, AT5G52950, AT5G52960, AT5G52980, AT5G52990, SPDS3, AT5G53140, AT5G53220, AT5G53270, PDV1, CRF3, UBC10, AT5G53310, AT5G53440, ORG1, AT5G07995, AT5G53540, AT5G53570, AT5G08085, TAT7, AT5G54240, AT5G08175, AT5G54300, BBX29, AT5G08205,
PBP1, AT5G54940, AT5G54950, PDC2, AT5G54970, AT5G55070, MAPKKK15, AT5G55180, AT5G55400, NHX3, AT5G55570, AT5G55580, AT5G55640, AT5G55670, CRR21, MIR156h, AT5G55840, AT5G08385, AT5G55950, AT5G56100, UBC30, ARP8, AT5G56190, AT5G08435, WIP2,
AT5G56240, WRKY2, AT5G08575, PUM12, AT5G08585, AT5G56990, ckl12, LUT2, AT5G57100, AT5G57345, AIL5, AT5G57610, TET15, AT5G57815, SKIP1, TIL, AT5G58150, AT5G58160, AT5G08830, NET4A, AT5G58330, AT5G58340, WNK4, SIP1, PSY1,
AT5G58660, ROC7, DDB2, cPT4, AT5G59080, LTP3, TRP1, AT5G59480, AT5G59490, AT5G59500, RDUF2, BOA, AT5G59790, RHL41, AT5G08935, AT5G59840, AT5G08940, ADF3, AT5G59900, HTB4, AT5G59960, PRR3, PUM18, RIP5, TET4,
ALP, AT5G60430, AT5G60580, AT5G08960, AT5G60630, AT5G08965, ABCF1, AT5G08975, MYB34, AT5G61345, AT5G61350, TOC1, RPE, AT5G61510, AT5G61520, AT5G61530, AT5G09020, AT5G61670, CNX1, AT5G61820, AT5G61830, SLK2, BAG2, AT5G62130, MIR399c,
GT18, AT5G09050, MYB99, BAG7, U2.15, AT5G62610, AT5G62620, AT5G09085, HA11, AT5G62710, AtVEX1, AT5G62860, HCA2, emb1692, AT5G63375, AT5G63380, AT5G63490, AT5G63500, GAMMA CAL1, AT5G63620, AT5G63640, SNRK2.5, PDF2.5, AT5G63700, NAC102,
UVR8, RGLG3, SAL1, PI-4KBETA1, AT5G64170, AT5G64180, AOX2, AT5G64220, EXL2, AT5G64320, AT5G64395, AT5G64400, AT5G64430, AT5G09200, AT5G09205, AT5G64550, AT5G64710, AT5G64780, AT5G64790, WRKY51, ABCF5, AT5G64850, AT5G64870, AT5G64880, PROPEP3,
AT5G64910, CPR5, ATH13, MAF5, AT5G65100, ACX2, AT5G65120, TPPJ, SDH2-3, AT5G65260, RABA4a, GCL1, AT5G65290, AGP7, GRF8, AT5G65440, AT5G65470, AT5G09455, AT5G65840, AT5G65850, ACR1, AT5G65920, CHY1, AT5G65950, AT5G65990,
AT5G09565, AT5G66052, AT5G66053, ARO2, SHI, MAN7, AT5G66480, AT5G66490, AT5G66580, AT5G09635, AT5G09645, DAR6, AT5G09665, HB53, AT5G09695, IDD1, AT5G66780, AT5G66800, SNRK2.3, ABA1, HEC1, AT5G67140, AT5G09845, AT5G67220, IRX14-L,
SKIP2, AT5G09855, MYBR1, NRAMP4, ARA12, CGLD27, AT5G67410, NPY3, ZF1, AT5G67455, AT5G67460, AT1G01170, AT1G01180, AT1G04013, AT1G01300, AT1G01320, AT1G01335, UGT72B3, AT1G01453, SPPL4, PUB54, PRD3, AT1G01710, AT1G01880, AT1G01890,
SBTI1.1, AT1G01990, GAE2, CER1, NAC004, AT1G02270, MAN1, AT1G02320, AT1G04103, AT1G02380, NIMIN1, AT1G02770, CEL2, TPK1, AT1G03230, FLA9, AT1G04150, AXR3, c-NAD-MDH1, AT1G04420, AT1G04560, AT1G04680, AT1G05120, HDG2, AT1G04407,
AT1G06000, AT1G06010, AT1G06070, ORA59, AT1G04447, AT1G06170, FTSH8, AT1G06590, AT1G06610, AT1G06620, AT1G06640, AT1G06690, AT1G04507, AT1G04513, PLA-I{gamma}1, AT1G06840, AT1G07040, LSH6, AT1G07135, AT1G07280, SMO2-1, AT1G07520, AT1G07550, AT1G07560, DSI-1VOC,
AT1G07660, AT1G04623, AT1G07728, LBD1, AT1G08170, AT1G08210, AT1G08230, TGA9, AT1G04653, AT1G08340, PSAO, AT1G08390, FATB, ALB1, SYP111, AT1G04657, AT1G08610, PKDM7D, ERD6, NF-YC9, AT1G09310, AT1G04697, AT1G09390, AT1G09500, AT1G09520,
AT1G04753, AT1G10020, GRP23, GSTU18, ERD9, PP2A-2, AT1G10440, SNL6, PRS3, LOV1, MLO4, AT1G11010, AT1G11020, CYP77B1, APA1, AT1G11915, PHR1, AT1G12380, AT1G12440, AT1G12450, AT1G12460, LPLAT1, AT1G12650, RBL6, AT1G12760,
UGE1, DET3, SCRM2, RSH2, CYP71B29, AT1G13195, ACA.l, LINC2, AT1G13380, AT1G13390, AT1G13670, AT1G05027, AT1G13940, AT1G05037, ELF5A-1, WRKY4, AT1G14170, AT1G14240, AT1G14640, XTH28, TTA1, AT1G14770, NUP155, NUDT18, ABCG35,
SHH1, AT1G15290, AT1G05163, AT1G15405, AT1G15410, IAA5, AT1G15590, AVP1, AT1G05197, TPL, AT1G05213, NRAMP6, AT1G15970, PnsB1, AT1G05217, WAKL1, WAKL2, AT1G16500, AT1G16510, AT1G16515, AT1G16520, AT1G05253, HCF173, AT1G17090, HBP1,
AT1G05297, ICR1, AT1G17147, AT1G17310, AT1G17330, UBP1B, LOX3, EER4, AT1G17620, NOF1, PRA1.F1, AT1G17744, GER2, AT1G17960, AT1G17970, AT1G05373, AT1G05377, MIR159b, AT1G05387, AT1G18210, PUP9, IBS1, GLP4, AT1G18990, AT1G19190,
AT1G05483, AT1G05487, AT1G19230, AT1G19400, AT1G19430, KCS4, AT1G19460, AT1G05507, BEL10, PUP14, AT1G19880, MGH3, AT1G20310, DRT112, TIM17-1, CYCB2;3, AT1G05563, AT1G20691, HMGB2, AT1G20770, SAUL1, AT1G20816, emb1507, AT1G20970, AT1G05613,
AT1G21000, AT1G05623, AT1G21060, AT1G21080, AT1G05653, AT1G21326, AT1G05663, AT1G05667, U6atac2, AT1G21395, AT1G22480, AT1G22570, AT1G22882, HIPP22, AT1G23110, AT1G23120, AT1G23200, AT1G23330, PERK12, SRO2, ALDH2B7, AT1G23880, AT1G24140, LGT9, AT1G24440,
AT1G24475, AT1G24580, ASB1, MYB116, AT1G25400, AT1G25510, AT1G25520, AT1G25550, AT1G25570, PERK10, AT1G26270, AT1G06013, AT1G26730, AT1G26800, AT1G27000, AT1G27100, AT1G06043, GSTU13, AT1G06057, AT1G27290, AT1G27461, AT1G27670, LTPG1, GH3.17, AT1G06127,
AT1G28190, AT1G28240, AT1G28280, GRX480, SYP61, AT1G28660, AT1G28680, AT1G06217, TBL38, AT1G29195, CIPK18, AT1G29290, AT1G29980, AT1G30190, PSAK, NF-YA7, MUR4, AT1G30720, DIS2, AT1G30860, PSAF, ECS1, AT1G31750, AT1G31790, CYP97A3,
ACBP6, PUT2, AT1G31920, AT1G32127, AT1G06533, TOM2A, AT1G32460, AT1G06607, AT1G32860, AT1G06627, AT1G06633, AT1G32920, NAC014, AT1G33102, AT1G06667, AT1G33330, AT1G33610, AT1G35510, AT1G36380, AT1G36622, AT1G36730, LCV2, AT1G43690, AT1G07197, NPQ4,
PUP11, TRX5, RD21A, 5PTASE11, AT1G47610, SERPIN1, C/VIF1, AT1G47980, AT1G07463, AT1G48040, KU80, AT1G48280, DHNAT1, AT1G48745, YUC10, AT1G49580, FUT12, AT1G07583, AT1G07587, ABF1, GSTF14, AT1G49900, BUB3.2, AT1G50450, AT1G50930,
AT1G51200, ABCG12, IAR3, AT1G52540, AT1G52680, LEA7, AT1G52700, AT1G53210, DJ1B, AT1G53282, AT1G53340, MUM4, MPK18, GLY3, CID8, AT1G53655, AT1G53690, RPT1A, PME2, AT1G07947, BRX-LIKE3, AT1G54410, AT1G54420, AT1G54740, NF-YC3,
AT1G55365, NDF5, ZKT, UKL3, AT1G55820, AT1G55840, AT1G56000, AT1G08087, AT1G56145, RGXT3, AT1G56720, AT1G57600, AT1G58110, BCA6, RLP9, MSL3, EMB1674, AT1G58602, ZCF37, BPEp, AT1G59910, AT1G08297, AT1G60380, GolS4, TBL2,
AT1G61100, AT1G61200, DWA3, AT1G08363, AT1G61240, AT1G61670, AT1G08437, BGLU46, AT1G62045, AT1G62290, AT1G62305, AT1G62422, FMO GS-OX3, AT1G62660, AT1G08563, AT1G62880, AT1G63010, AT1G63130, CLE14, YDA, AT1G63720, AT1G08623, RBOH F, AT1G64180, AT1G64290,
AT1G64405, AT1G64455, AT1G64600, ENODL8, BDG1, AT1G65720, YSL7, cICDH, GAD2, CMPG1, AT1G66190, AT1G08817, ABO3, AT1G66760, AT1G08887, ABA4, RBCS1A, AT1G08907, LINC1, AT1G67480, REV3, AT1G67510, AT1G67855, AT1G67856, AT1G67910,
AT1G67920, FKF1, MAP70-1, CRF10, AT1G08993, AT1G08997, AT1G68580, AT1G68650, TADA, AT1G68730, PPC4, NUDX1, AT1G68770, CLE12, AT1G68862, AT1G69085, AT1G69130, AT1G69170, CRC, RPK1, ELF5A-3, AT1G69430, AT1G69570, WRKY36, AMY3,
AT1G69900, AT1G70160, AT1G09147, AT1G70420, AT1G09173, AT1G70450, PERK13, CRK2, TIFY7, AT1G70740, AT1G70750, AT1G09197, AT1G09217, AT1G71020, ABCG25, AT1G71980, AT1G72140, AT1G72230, ERO1, AT1G72290, AT1G72410, AT1G72416, AT1G72600, AT1G09337, KTI1,
AT1G09387, MKK9, LCR65, AT1G73660, MPK15, AT1G73860, AT1G73875, AT1G73980, SPPA, HSP101, AT1G74320, AT1G09447, AT1G74410, MYB95, AT1G74510, QKY, CPK30, AT1G74790, ARC3, LPAT4, ERDL6, AT1G75230, BLH3, AT1G75490, AT1G09573,
GH9B7, AT1G76020, VAB1, PETE1, AT1G76120, AMY2, AT1G76240, AT1G76400, AT1G76405, HMG1, AT1G76620, ACR3, STP14, AT1G77220, CYCA1;2, AT1G77400, LACS9, AT1G77640, AT1G77750, AT1G77810, AT1G77815, AT1G78020, AT1G78265, UGT85A4, AT1G78280,
TPS1, GGH1, AT1G78790, AT1G78830, AT1G78840, LUP1, MST1, ECT8, NUA, AT1G79290, AT1G79300, MC7, MC4, EMB1135, GA2, AT1G79630, AT1G79720, NADP-ME4, DTA4, AT1G80120, DGR1, AT1G80245, AT1G80250, AT1G80380, WRKY40,
AT1G09997, AT1G80970, AT2G01275, MEE65, At17.1, AT2G01480, AT2G01600, PDLP6, AT2G01820, PAP8, PSKR1, PP2-B10, AT2G02370, HB21, AT2G04255, AT2G02880, AT2G03020, NRP1, MIR398a, PAP9, CR88, AT2G04080, AT2G04805, AT2G04680, LHCB2.1,
AT2G05310, XTH4, CAS1, AT2G05095, AT2G05125, MIR396a, AT2G11215, AT2G11225, AT2G14850, AT2G06315, AT2G06345, UGT73B5, AT2G15695, AT2G16230, AT2G16240, AT2G16245, AT2G06635, AT2G16750, LYM2, Kin3, AT2G06945, AT2G06955, TRM26, AT2G17590, AT2G17600,
AT2G17680, AT2G17710, NIP2, AT2G17760, VPS35A, AT2G07025, AT2G18090, GUT15, AT2G18670, AT2G18680, DGK3, AT2G18876, AT2G18940, HPT1, HA1, AT2G18969, AT2G19160, AT2G19180, AT2G19460, AT2G19790, MIOX2, OZF1, HXK2, AT2G20390, AT2G20400,
PIA1, AT2G20635, MAN2, AT2G20720, AT2G20721, AT2G20830, AT2G20835, XCT, RD2, AT2G21930, AT2G21980, PLAT2, AT2G22180, AT2G22200, CYP79B3, HB6, AT2G22440, NAGS1, SCPL13, SNG1, AT2G07855, scpl10, SCPL9, AT2G23100, AT2G23110,
NRAMP3, CYP96A1, MYB70, XLG1, MES3, AT2G07940, RTNLB13, AT2G23690, AT2G23755, AT2G24130, AT2G24230, AT2G07995, AT2G24240, AT2G24280, AT2G24550, AT2G24780, COL3, WRKY60, CIPK16, RR12, CCP3, AT2G25250, AT2G25270, AT2G25690, AT2G26030,
ftsh4, HSFA2, AT2G26190, AT2G26520, AR781, HO2, WEB1, RPN13, AT2G26600, CYCB1;4, AT2G26800, ABCG32, AT2G27080, LCR9, AAO3, AT2G27310, ATCOAE, AT2G27590, SKD1, AT2G08210, AT2G27940, AT2G28130, AT2G28140, AT2G28200, AT2G08260,
CNGC15, AT2G28400, PK1B, AT2G29070, SMO2-2, GSTU6, AT2G29670, AT2G29679, CDC6, UGT71D1, AT2G30000, TBL45, AT2G30020, AT2G30230, C4H, NET4B, PSBW, LGT5, GSTF9, MYB14, GLX2-5, AT2G31560, UGT74D1, AT2G31790, AT2G31990,
PUR ALPHA-1, AT2G32090, AT2G08505, HDG3, MAPKKK17, AP4.3A, PDIL2-3, AT2G32970, XID, AT2G33250, AT2G33350, AT2G33520, AT2G33585, CRL1, EMB3113, AT2G08645, AT2G34110, CIPK13, AT2G34186, AT2G34190, AT2G34480, CCP1, JAZ7, AT2G34610, AT2G34620,
PID, AT2G34730, AT2G34810, AT2G08690, MEE25, EDA3, AT2G34930, VSR5, AT2G35070, BRXL1, AT2G35605, AT2G35637, PGSIP7, AT2G35840, FLA16, AT2G35910, PUB23, LOG2, ABS2, AT2G36220, AT2G36290, AT2G36295, AT2G36350, AT2G08790, AT2G36410,
AT2G36440, AT2G36670, GSL8, AT2G36860, AT2G36885, AT2G37140, AT2G37290, AT2G37585, FHY1, RLK, AT2G08900, AT2G08905, AT2G08910, AT2G08915, SOUL-1, AT2G38025, AT2G38030, CAC3, PHT4;2, AT2G08935, AT2G38180, AT2G08955, MIR390a, AT2G08975, AT2G38646,
PECT1, YLS5, AT2G38870, NF-YB1, EULS3, EMB2799, AT2G39130, AT2G39170, ATATH8, AT2G09015, AT2G09020, SNZ, AT2G09040, AT2G09050, ABCB6, UMAMIT14, MIR8121, CYT1, AT2G09110, ELF4, GEA6, AT2G09140, AT2G40270, AT2G40430, AT2G40480,
AT2G09160, AT2G40800, UMAMIT11, AT2G41250, AT2G09260, AT2G09265, SFGH, GPDHC1, AT2G41550, ACA4, ABCA1, AT2G41705, AT2G09305, AT2G41710, AT2G41790, OXS2, AT2G41990, AT2G42140, AT2G42150, AT2G42247, BZIP34, TBL39, AT2G42640, AT2G42650, AT2G42900,
AT2G42910, AT2G42955, AT2G42990, AT2G43390, ETFQO, CHI, HOL1, AT2G44060, BGLU28, AT2G44578, WRKY12, AT2G09540, ASG3, SEC61 BETA, GOS12, SAUR36, GAE4, AT2G45685, AT2G45750, BAP2, UBC6, AT2G46060, BPS2, LCBK2, AT2G46150,
AT2G46320, AGP16, AT2G46535, AT2G46620, AT2G09750, AT2G46690, KCS13, AT2G46765, AT2G09780, AT2G47010, MIR408, PTI1-4, MYB2, AT2G47210, AT2G09905, AT2G47480, AT2G47485, NDT1, AT2G47710, AT2G47720, GSTF8, ABCC4, AT2G47890, DEG2, AT2G48000,
RKF3, AT2G48020, KIN10, VMA10, AT3G01400, DOX1, CYP38, LSF1, AT3G01513, RGLG1, CYP94B2, AT3G01980, ACR6, RPK2, AT3G01095, PTF1, AT3G01115, AT3G02330, AT3G02335, AT3G02340, GRF7, RAD23C, AT3G02750, SKOR, ILR1,
GASA5, AT3G02890, AT3G02910, NAC045, AT3G03230, LCAT3, AT3G03320, EDA5, AT3G03770, AT3G03773, SYP131, AT3G03870, AT3G03990, AT3G04000, NAC047, SIP1A, AGL57, MIR167c, CYSD1, GID1A, AT3G05170, AT3G05390, AT3G05400, AT3G01655, TOPP9,
RPL18, NF-YA2, AT3G05770, AIF1, AT3G05860, APC11, AT3G05936, TBL10, AT3G06085, NHX4, AT3G06435, AT3G06436, AT3G06470, AT3G01855, AT3G06520, BRCC36B, BCE2, MFP2, AT3G06895, U4.2, AT3G07550, AT3G07940, AT3G08636, AT3G08640, AT3G08670,
ATSIK, AT3G08990, AT3G09000, MYB3R-3, AT3G09505, PAH1, AT3G09570, PIP5K9, MEE67, AT3G02295, AT3G10210, EMB2804, AT3G10290, AT3G10300, AT3G10310, NAP7, AT3G10680, AT3G10720, ASD1, AZG1, AT3G02425, AT3G11490, AT3G11560, AT3G11590, AT3G12150,
ARP5, AT3G12385, AT3G12390, CYSB, AT3G12502, AT3G12590, NUDT16, DRT100, AT3G12620, SAP5, emb2742, AT3G12710, AT3G12835, AT3G13335, AT3G13340, AT3G13480, AT3G13600, PUT4, LDL2, ATBFRUCT1, AT3G13940, AT3G02805, AT3G02815, CAX9, AT3G14075,
LSM1B, AT3G14172, AT3G14200, FAB1B, CYP72A14, CYP72A15, AT3G02995, SWEET2, TBL41, AT3G14890, AT3G15090, AT3G15115, CUC1, AT3G03055, AT3G03065, AT3G15220, AT3G15240, AT3G15359, AT3G15440, AT3G15450, AT3G15480, AT3G15534, AT3G15630, AT3G15635, AT3G15670,
AT3G15770, AT3G15810, MFP1, AT3G16010, AT3G16280, AT3G16350, AT3G03295, AT3G16370, NSP1, JAL31, AT3G03335, PAP1, AT3G16530, AT3G16560, RALF23, AT3G17120, NPSN13, AT3G17520, AT3G17530, YSL5, AT3G17770, AT3G17780, AT3G17950, XPL1, MPK9,
AT3G03615, MSH2, AT3G18773, ACT2, AT3G19035, AT3G19080, RBP47B, DNF, ATCAD4, AT3G19595, AT3G19850, AT3G03925, AT3G19895, AT3G19920, ERF7, UCNL, AT3G21215, MKK5, UGT84A2, SGP2, BBX31, AT3G22270, HMT3, HSFA6B, IAA2,
AT3G04405, bHLH34, AT3G23325, MIR853, AT3G04475, AT3G04495, AT3G04565, AT3G04575, AT3G23750, AT3G04595, GAE6, BLI, HSP60, NCED6, ALDH2C4, AT3G04745, PERK1, TRM34, CLE41, AT3G04815, AT3G24780, FaTA, AFH1, AT3G25597, ABCG21,
EDF3, HMT-1, AT3G26100, CYP71B23, CYP71B34, AT3G26460, AT3G26470, AT3G05055, NUDX13, ICE1, AFB2, AT3G26935, TCP20, GTE8, AT3G27270, AT3G27355, AT3G27540, AT3G05305, AT3G27880, SWEET4, AT3G05705, AT3G30390, AT3G32980, AT3G42860, AT3G06615,
PSK3, AT3G44753, ACD1, AT3G45820, AT3G45830, EXLA1, AT3G46080, HERK1, AT3G07435, AT3G46540, SOS5, TIM9, AT3G46600, MIR5651, PTAC16, AT3G07545, RABA2c, G3Pp1, AT3G47550, TCP14, AT3G47965, SUO, AT3G48140, LCR48, WNK3,
CEP3, AT3G07945, AT3G48390, AT3G48510, AT3G48570, CXE12, CXE13, AT3G48710, AT3G48760, AT3G48790, AT3G49115, LSU3, ATG13, AT3G49650, BCAT3, bZIP5, PSK4, AT3G08085, AT3G49900, LBD38, AT3G49970, AT3G50020, KICP-02, CEJ1, AT3G50270,
AT3G50400, AT3G08115, AT3G50560, AT3G50650, IDD2, MIR8167c, AT3G08160, GATL2, HB28, AT3G50895, AT3G51130, AT3G51200, AT3G51210, AT3G08200, AT3G51500, AT3G51510, AT3G51660, AT3G51670, AT3G51730, SULTR3;1, AT3G51950, AT3G08215, BZIP24, ASAT1, AT3G52060,
AT3G52070, AT3G52285, IQD3, AT3G52330, SPP2, AT3G52350, AT3G52360, AT3G52710, PAP20, AT3G52830, AT3G52870, FBA8, AT3G53040, RTFL1, RAB8, AT3G53611, AT3G53640, AT3G53650, AT3G53670, CHX20, RBL4, TRFL4, SIGC, AT3G53950, AT3G53960,
AT3G54200, BME3, AT3G54880, EXPA16, AT3G55700, SZF1, AT3G56210, AT3G56290, AT3G56300, AT3G56720, CAM3, AT3G57020, AT3G57340, SIP2, CPK32, AT3G57630, AT3G08965, AT3G57790, AT3G57890, AT3G58035, SINAT2, AT3G58440, AT3G58450, SHP1, PAR2,
AT3G59110, ABCC10, TXR1, AT3G59290, AT3G59650, AT3G59870, ARGOS, AT3G09275, AT3G09355, AT3G60110, BGLU16, AT3G60510, AT3G09415, PP2-A13, LCR52, SK21, CYSC1, SDG14, AT3G61750, AT3G61755, AT3G61800, AT3G61900, AT3G62060, AT3G62070, IAA30,
AT3G62380, AT3G62650, AT3G62820, AT3G09875, AT3G62870, AT3G63003, AT3G63006, AT3G63020, MBD4, RRF, PLP9, AT3G09935, AT3G63210, AT4G00163, AT4G00200, AT4G03535, AT4G03545, RLK4, TRM15, BSK3, AT4G00889, ECA2, AT4G00905, TROL, AT4G01130,
AT4G01335, BPS3, NGA4, AT4G01650, AT4G01810, AT4G01960, STP7, AT4G02055, PRL, SAG21, MIR2936, AT4G02410, EMB3129, AT4G04355, AT4G02940, PETC, AT4G03820, APR1, MYB74, AT4G07390, AT4G07965, SAH7, APRL6, AT4G10080, AT4G10360,
CID12, AT4G11355, RHA1B, AT4G11910, AT4G12115, SEC1B, AT4G12340, PSAL, AT4G13180, AT4G13265, AT4G13270, MYB79, AT4G13590, ACD6, AT4G06280, AT4G14819, AT4G14990, CYP97B3, AT4G15120, CCT2, AT4G15430, PPDK, UMAMIT38, AT4G15545, DI21,
AT4G16140, AT4G16260, ATG8F, AT4G06400, AT4G17098, AT4G18280, KAT2, AT4G18340, AT4G06795, AT4G18422, MRH1, AT4G06855, AT4G18900, AT4G18950, AT4G19150, AT4G19200, AT4G19380, ChiC, AT4G19860, AT4G06935, AT4G19975, AAH, GALS3, AT4G20250, PCAP1,
AT4G20735, AT4G20830, AT4G20860, AT4G21010, AT4G21020, B120, ENDO5, AT4G07025, NRT1.8, TOM1, AT4G21870, AT4G21880, PRORP3, AT4G21902, AT4G21910, IM, MRB1, AT4G22290, AT4G22350, AT4G22360, ORP2A, AT4G22610, CYP706A1, MBD1, ACR7,
AT4G22820, AGL19, AT4G22960, AT4G23000, UTR2, AIRP1, AT4G23530, CSLG2, NLP7, GH9A3, AT4G24265, CER2, AT4G25020, PMSR4, OLEO1, AT4G25260, SHB1, SAP10, AT4G25390, AT4G07375, AT4G25410, AT4G25433, LAF1, DTX35, BETA-OHASE 1,
AT4G25830, AT4G25835, AT4G26010, MIOX4, AT4G26490, CBL3, VTC2, AT4G27250, AT4G27290, AT4G27415, AT4G07845, PPI1, ENODL2, AT4G27530, PRA1.H, TPS4, AT4G27560, AT4G27565, AT4G27610, MIR828, ACBP2, AT4G27850, AT4G27870, AT4G28030, UMAMIT33,
AT4G07975, AT4G28085, AT4G28088, DGK6, AT4G28140, AT4G28240, HAE, ckl4, PAP2, VPS15, AT4G08205, AT4G29700, PIRL7, AT4G29890, AT4G29950, AT4G30180, HA2, XTH19, AT4G30350, AT4G30370, AT4G30380, AT4G30460, AT4G30490, GGP3, QWRF8,
AT4G08355, AT4G30790, WRKY32, AT4G30940, FAD6, AT4G31115, AT4G31330, AT4G31351, AT4G31408, AT4G31410, WRKY11, CSLC5, AT4G31740, AT4G31830, ENODL15, Phox4, AT4G32140, VAMP711, AT4G32160, AT4G08665, AT4G32272, AT4G32285, AT4G32440, AT4G32610, AT4G32620,
AT4G32920, AT4G32930, AT4G33150, AT4G08785, ADR1-L1, AT4G33310, BAK1, AT4G33440, AT4G33550, AT4G33560, BCA5, AT4G33700, LEJ1, UGT73B1, AT4G34140, AT4G34180, FUC95A, AT4G34630, SQS1, SQS2, ASE2, AT4G34750, AT4G34760, AT4G34790, AT4G34800,
AT4G35110, AT4G09145, TMT2, AT4G35510, AT4G09185, AT4G09195, DAW1, STY17, RTFL6, PLDDELTA, AT4G35985, AT4G35987, CSDP1, AT4G36032, AT4G36052, GATA7, AT4G09305, AT4G36370, AT4G09315, AT4G09325, AT4G36470, LCB1, AT4G36648, AT4G36700, HOS3-1,
IRX14, AT4G09405, LEJ2, AT4G36980, PLP4, AT4G09485, CYP81D4, AT4G37510, NPY5, SQE3, XTH7, AGL21, AT4G38330, EXLA2, AT4G38401, AT4G38405, AT4G38410, ROPGEF1, AT4G09705, AT4G09765, EDS5, AT4G39040, IMPL2, AT4G39130, AT4G09855,
AT4G39630, AT4G39720, RABH1c, AT4G39970, DHS1, HB16, AT5G01050, AT5G00740, AT5G01215, AT5G00745, LAX1, AT5G01300, LHCB4.1, BRCA2B, AT5G01670, AT5G00785, AT5G01710, AT5G01720, AT5G01732, Fes1C, AT5G02160, AT5G02170, AT5G02220, AT5G02330, HSC70-1,
AT5G02570, AT5G02580, SGR9, GSTL1, AT5G02960, AT5G02970, AT5G00905, CPUORF47, AT5G03204, ATB' ALPHA, AT5G03495, AT5G03510, RAB8C, RABC2A, MIR822, AT5G03560, IREG2, AT5G03660, HSFA3, AT5G04020, GYRB2, GLU1, SYTC, CYP84A4, ZAT6,
AT5G00955, NAMT1, BTR1L, AT5G04440, VTE5, AT5G00970, KCS19, DME, AT5G04830, AT5G04920, AT5G04933, AT5G05220, AT5G01045, CHIL, PYL5, PAI2, AT5G05790, AT5G05795, AT5G05880, RBE, AT5G06220, TBL9, emb2735, AT5G01255, NHL3,
ABCG22, AT5G06700, AT5G06990, AT5G07020, AT5G07080, ATS3, BAG3, AT5G07330, AT5G01415, PEI1, AT5G07580, AT5G08075, SYP132, AT5G08350, AT5G08505, AT5G08510, AT5G09430, EXL4, AT5G09630, SCPL19, AT5G09800, ACT7, CESA5, PROPEP4, TGA4,
TPPI, AT5G10150, MSL2, NET2C, AT5G10770, CIPK5, AT5G10990, U6.11p, SPS2F, ASP3, AGP15, NDL2, AT5G12150, CLT3, AT5G12340, MYB46, CLE40, SAG29, AT5G13240, SFC, AT5G13310, AT5G02085, PBS3, AT5G13360, AT5G13500,
SULTR4;1, ZIFL1, AT5G13770, AT5G13880, AT5G13920, EXO70C2, NAC084, AT5G02135, MPL1, IMD1, AT5G14210, DRM2, AT5G14710, AT5G14730, AO, AT5G15040, AT5G02335, HB30, AT5G02345, GASA4, AT5G15260, AT5G15340, DND1, AT5G15420, AT5G15430,
LNG1, AT5G15690, AT5G15700, AT5G15710, COL1, AT5G15853, AT5G02485, NIK1, AT5G16235, AT5G16240, AAE5, AT5G16375, AT5G16460, AT5G16470, AT5G16550, MYB9, AT5G02595, SYP21, BPA1, CSLD2, AT5G16920, RVE1, AT5G17305, CAX7, ATMS1,
VDD, AT5G18005, CHR17, AT5G18630, SPL7, AT5G18850, NSH3, AT5G02945, AT5G02955, AT5G02965, AT5G02985, AT5G03005, AILP1, AT5G19240, AT5G19250, AT5G19300, AT5G03075, AT5G19340, CLT1, AT5G19390, AT5G03095, AT5G19730, AT5G19850, AT5G19875, HBP5,
SPX1, SPS1F, SUS1, AT5G21105, CIPK26, AT5G21970, AT5G21280, AT5G03325, AT5G03335, AT5G03395, AT5G22390, AT5G22460, AT5G22550, ADT5, AT5G22680, AT5G22690, AT5G03535, AT5G22850, AT5G23115, HCF136, AT5G23280, AT5G23350, AT5G23380, AT5G23610, AT5G03685,
AT5G24080, AT5G24210, TTG1, AT5G24610, AT5G24760, AT5G24879, AT5G24880, COL4, AT5G25010, AT5G25030, AT5G25040, AT5G25050, AT5G25360, RD22, AT5G25625, AT5G04065, AT5G04075, AT5G25756, IAA28, AT5G25920, AT5G26010, AT5G26160, MSS1, AT5G26600, SK 11,
AT5G26770, GID1C, AT5G27430, AT5G27930, AT5G04595, AT5G04605, BIP1, AT5G33390, PAP26, AT5G35870, AT5G35970, GORK, EMB1467, AT5G37550, AT5G37710, AT5G37715, AT5G38510, AT5G38520, AT5G38710, AT5G05785, AGL77, AT5G38780, AT5G39080, AT5G39520, AT5G39590,
AT5G39785, CRK42, AT5G06035, AT5G40450, AT5G40470, MIR5659, AT5G40945, RPL27, BEL1, AT5G41620, AT5G41690, UBC8, AT5G41810, AT5G42000, BIP2, RPN12b, CML37, AT5G42570, AOS, AT5G42700, AT5G06425, AT5G42940, AT5G43260, AT5G43450, AT5G43455,
AT5G43830, HSFA6A, MYA2, GLK2, AT5G44260, AT5G06565, RING1A, AT5G44283, AT5G44286, AT5G06595, AT5G06615, AT5G44590, MAP18, AT5G44820, AT5G45120, AT5G45275, AT5G45280, CYP707A3, maMYB, AT5G45430, AT5G45480, AT5G45490, CIPK19, NUDT11, AT5G46085,
AT5G46090, AT5G06785, KAT1, AT5G46295, AT5G46297, AT5G46325, FLS2, KCO2, AT5G46900, AT5G06965, NUDT8, AT5G06985, TIP2;3, AT5G47590, NUDT2, AT5G47660, AT5G47740, GAUT4, MET18, NSP5, AT5G48190, BBX8, AT5G48500, bZIP1, AT5G49900,
cpHsc70-2, AT5G50000, HSD6, AT5G50900, SDHAF2, AT5G51105, AT5G51650, CPSF160, KEA5, NEET, AHG1, AT5G07845, AT5G51900, AT5G51910, AT5G51915, MBD13, RUP1, AT5G52280, LTI78, AT5G52660, AT5G07985, PMEPCRF, AT5G53490, AT5G53710, AT5G53720,
AT5G53780, AT5G53830, AT5G08065, AT5G08095, HB52, AT5G53990, MYB49, CNGC4, ATM2, CcdA, AT5G08215, AT5G54585, ATK3, AT5G54760, TSB1, SGP1, AT5G54860, AT5G54990, FIP2, AT5G55040, VTC5, IAMT1, AT5G55770, AT5G55860, OLI2,
LLG1, Cpn60beta3, AGP14, MKK6, AT5G56590, PRF3, AT5G56880, AT5G57000, AT5G57040, ABI2, AT5G57480, AT5G08715, TCH4, AT5G57565, AT5G08725, CIPK21, AT5G57640, COL5, XBAT32, AT5G57750, AT5G57760, AT5G08775, P1R1, AT5G57885, AT5G57887,
EOL2, FOLK, AT5G58610, PLC1, AT5G58720, AT5G58784, AT5G58787, ftsh9, AT5G58950, AT5G08880, GIL1, AT5G59020, AT5G59140, RABA2D, UXS3, LTP4, AT5G59330, AT5G08910, AT5G59540, AT5G59732, AT5G08930, AT5G08945, AT5G60270, AT5G60400, ECT3,
GR-RBP3, AT5G61560, AT5G61570, AT5G61590, HSFB2A, IQD23, AT5G09060, GSTU9, HVA22B, AT5G62510, SRO5, AT5G62820, AT5G09095, AT5G63190, CYP94B1, BGAL10, AT5G63990, AT5G64120, AGP1, AT5G64505, TIN1, AT5G64572, IDL2, AT5G65015, ANNAT2,
AT5G09295, AT5G65040, MAF4, AT5G09305, AT5G65300, AT5G09335, AT5G65370, AT5G65530, ACS5, STR18, RAB18, PLP3b, AT5G66550, AT5G66567, AT5G66568, PSBO1, AT5G09675, AT5G66670, AT5G09705, AT5G66810, AT5G09775, AT5G66820, AT5G66950, AT5G66985, MAPKKK19,
ALC, EPS1, AT5G67170, AT5G09825, DEAR2, CYCD3;2, AT5G67340, AT5G09895, AT5G67390, AT5G67490, VDAC2, U2.8
